Organism: Homo sapiens
Source: DSigDB
Evidence: ChEMBL activity

Targets (5):
- CYP1A2 (cytochrome P450 family 1 subfamily A member 2): AC50 2511.89 nM
- EGFR (epidermal growth factor receptor)
- HSD17B10 (hydroxysteroid 17-beta dehydrogenase 10): Potency 15848.9 nM
- MAPK1 (mitogen-activated protein kinase 1): Potency 100.0 nM; Potency 199.5 nM; Potency 251.2 nM; Potency 39.8 nM
- NFKB1 (nuclear factor kappa B subunit 1): Potency 15848.9 nM

Compound: Tyrphostin AG 1478
